# regulation of monoatomic cation transmembrane transport

Organism: Gallus gallus
Source: Gene Ontology annotations
Aspect: biological process
Evidence codes: IBA biological aspect of ancestor; IEA electronic annotation

Any process that modulates the frequency, rate or extent of cation transmembrane transport.

Genes annotated directly (1):
- NEK4 (NIMA related kinase 4): involved in, IBA

Genes annotated directly: involved in, IEA (4):
- STK39 (serine/threonine kinase 39)
- NEDD4 (NEDD4 E3 ubiquitin protein ligase)
- NEDD4L (NEDD4 like E3 ubiquitin protein ligase)
- PRKCE (protein kinase C epsilon)

Further genes annotated to more specific terms (76):
FXYD6, KCNAB2, SNTA1, PTPN3, CACNA1C, LOC107050773, KCNQ1, CACNA1D, FKBP1A, KCNK16, CHP1, TMEM38A, DPP10, FHL1, KCNS2, DMD, ATP1B1, GSTO2, WNK2, ANK2, WNK4, BANK1, CEMIP, KCNE5, KCNH2,
CALM1, SLC31A2, CALML3, SLC30A1, SESTD1, KCNE1, PLCG1, KCNS1, CACNG1, THY1, COMMD1, SELENON, AFG3L2, KCNE2, SPG7, HEPH, MMP9, ISCU, CAPN3, RYR2, ATP1B3, YWHAE, PSEN2, KCNIP3, AKAP6,
CLIC2, KCNAB1, CBARP, WNK1, FYN, TRDN, KCNG4, P2RX4, DLG1, OSR1, DMXL2, KCNG3, TRPC3, CACNA2D1, GPER1, KCNIP4, F2RL3, PCSK9, TESC, PTK2B, CALM2, CAV3, CAV1, CASQ2, KCNIP2,
P2RX7

Identifier: GO:1904062
Parent terms: is a regulation of monoatomic ion transmembrane transport
Regulates: regulates monoatomic cation transmembrane transport
Child terms with annotated genes: regulation of proton transport (1); regulation of iron ion transmembrane transport (2); regulation of zinc ion transmembrane transport (1); regulation of potassium ion transmembrane transport (27); regulation of sodium ion transmembrane transport (14); regulation of copper ion transmembrane transport (1); regulation of calcium ion transmembrane transport (39); negative regulation of cation transmembrane transport (16); positive regulation of cation transmembrane transport (28)
